Phenotype: Aortic aneurysm
Species: Homo sapiens
Database: Human Phenotype Ontology gene annotations
Description: Aortic dilatation refers to a dimension that is greater than the 95th percentile for the normal person age, sex and body size. In contrast, an aneurysm is defined as a localized dilation of the aorta that is more than 150 percent of predicted (ratio of observed to expected diameter 1.5 or more). Aneurysm should be distinguished from ectasia, which represents a diffuse dilation of the aorta less than 50 percent of normal aorta diameter.
Identifier: HP:0004942
Synonyms: Bulge in wall of large artery that carries blood away from heart
Parent terms: is a Abnormal aortic morphology; is a Vascular dilatation
Child terms with annotated genes: Abdominal aortic aneurysm (25); Thoracic aortic aneurysm (130)

Genes with this phenotype in their diseases (66):
- TSC2 (TSC complex subunit 2): Tuberous sclerosis complex (ORPHA:805, very rare)
- SMAD6 (SMAD family member 6): aortic valve disease 2 (OMIM:614823, 5/20)
- TGFB2 (transforming growth factor beta 2): Loeys-Dietz syndrome (ORPHA:60030, very frequent)
- BCR (BCR activator of RhoGEF and GTPase): Distal 22q11.2 microdeletion syndrome (ORPHA:261330, occasional)
- COL1A1 (collagen type I alpha 1 chain): osteogenesis imperfecta type 1 (OMIM:166200)
- RIN2 (Ras and Rab interactor 2): RIN2 syndrome (ORPHA:217335, occasional); RIN2 syndrome (OMIM:613075, 1/3)
- SKI (SKI proto-oncogene): Shprintzen-Goldberg syndrome (OMIM:182212, 8/37)
- ERMARD (ER membrane associated RNA degradation): Periventricular nodular heterotopia (ORPHA:98892, occasional)
- TAF4 (TATA-box binding protein associated factor 4): intellectual developmental disorder, autosomal dominant 73 (OMIM:620450, 1/1)
- CRKL (CRK like proto-oncogene, adaptor protein): Distal 22q11.2 microdeletion syndrome (ORPHA:261330, occasional)
- DPH5 (diphthamide biosynthesis 5): neurodevelopmental disorder with short stature, prominent forehead, and feeding difficulties (OMIM:620070, 2/5)
- PTEN (phosphatase and tensin homolog): Bannayan-Riley-Ruvalcaba syndrome (ORPHA:109, occasional)
- TAB2 (TGF-beta activated kinase 1 (MAP3K7) binding protein 2): congenital heart defects, multiple types, 2 (OMIM:614980, 1/2)
- POLR1A (RNA polymerase I subunit A): acrofacial dysostosis Cincinnati type (OMIM:616462, 1/1)
- LSM11 (LSM11, U7 small nuclear RNA associated): Aicardi-Goutières syndrome (ORPHA:51, very rare)
- FBLN5 (fibulin 5): Autosomal dominant cutis laxa (ORPHA:90348, frequent)
- PLOD1 (procollagen-lysine,2-oxoglutarate 5-dioxygenase 1): Kyphoscoliotic Ehlers-Danlos syndrome due to lysyl hydroxylase 1 deficiency (ORPHA:1900, occasional)
- MAPK1 (mitogen-activated protein kinase 1): Distal 22q11.2 microdeletion syndrome (ORPHA:261330, occasional)
- ADAR (adenosine deaminase RNA specific): Aicardi-Goutières syndrome (ORPHA:51, very rare)
- TSC1 (TSC complex subunit 1): Tuberous sclerosis complex (ORPHA:805, very rare)
- ARF1 (ARF GTPase 1): Periventricular nodular heterotopia (ORPHA:98892, occasional)
- SLC2A10 (solute carrier family 2 member 10): Arterial tortuosity syndrome (ORPHA:3342, very frequent)
- MAP1B (microtubule associated protein 1B): Periventricular nodular heterotopia (ORPHA:98892, occasional)
- SLC25A24 (solute carrier family 25 member 24): Fontaine progeroid syndrome (OMIM:612289, 2/3)
- TNXB (tenascin XB): Classical-like Ehlers-Danlos syndrome type 1 (ORPHA:230839, occasional)
- SPTBN1 (spectrin beta, non-erythrocytic 1): developmental delay, impaired speech, and behavioral abnormalities (OMIM:619475, 1/29)
- ELN (elastin): Autosomal dominant cutis laxa (ORPHA:90348, frequent)
- SMAD3 (SMAD family member 3): aneurysm-osteoarthritis syndrome (OMIM:613795, 67/109); Loeys-Dietz syndrome (ORPHA:60030, very frequent)
- TREX1 (three prime repair exonuclease 1): Aicardi-Goutières syndrome (ORPHA:51, very rare)
- RAI1 (retinoic acid induced 1): PMP22-RAI1 contiguous gene duplication syndrome (ORPHA:477817, occasional)
- FLNB (filamin B): Larsen syndrome (OMIM:150250)
- ACTA2 (actin alpha 2, smooth muscle): aortic aneurysm, familial thoracic 6 (OMIM:611788)
- NOTCH3 (notch receptor 3): lateral meningocele syndrome (OMIM:130720, 2/6)
- FBXO11 (F-box protein 11): intellectual developmental disorder with dysmorphic facies and behavioral abnormalities (OMIM:618089, 1/20)
- SAMHD1 (SAM and HD domain containing deoxynucleoside triphosphate triphosphohydrolase 1): Aicardi-Goutières syndrome (ORPHA:51, very rare)
- FOXE3 (forkhead box E3): aortic aneurysm, familial thoracic 11, susceptibility to (OMIM:617349)
- FLNA (filamin A): Periventricular nodular heterotopia (ORPHA:98892, occasional)
- RNU7-1 (RNA, U7 small nuclear 1): Aicardi-Goutières syndrome (ORPHA:51, very rare)
- NOD2 (nucleotide binding oligomerization domain containing 2): Blau syndrome (ORPHA:90340, occasional)
- HNRNPK (heterogeneous nuclear ribonucleoprotein K): Neurodevelopmental disorder-craniofacial dysmorphism-cardiac defect-skeletal anomalies syndrome due to a point mutation (ORPHA:453504, occasional); Neurodevelopmental disorder-craniofacial dysmorphism-cardiac defect-skeletal anomalies syndrome due to 9q21.3 microdeletion (ORPHA:352665, occasional)
- COL3A1 (collagen type III alpha 1 chain): Vascular Ehlers-Danlos syndrome (ORPHA:286, occasional)
- C12orf57 (chromosome 12 open reading frame 57): temtamy syndrome (OMIM:218340)
- TGFBR2 (transforming growth factor beta receptor 2): Loeys-Dietz syndrome (ORPHA:60030, very frequent)
- SMAD2 (SMAD family member 2): Loeys-Dietz syndrome (ORPHA:60030, very frequent)
- HGD (homogentisate 1,2-dioxygenase): alkaptonuria (OMIM:203500); Alkaptonuria (ORPHA:56, occasional)
- FBN2 (fibrillin 2): Congenital contractural arachnodactyly (ORPHA:115, occasional)
- TMTC3 (transmembrane O-mannosyltransferase targeting cadherins 3): Periventricular nodular heterotopia (ORPHA:98892, occasional)
- ARFGEF2 (ARF guanine nucleotide exchange factor 2): Periventricular nodular heterotopia (ORPHA:98892, occasional)
- ALDH18A1 (aldehyde dehydrogenase 18 family member A1): Autosomal dominant cutis laxa (ORPHA:90348, frequent)
- RNASEH2A (ribonuclease H2 subunit A): Aicardi-Goutières syndrome (ORPHA:51, very rare)
- CHRNG (cholinergic receptor nicotinic gamma subunit): Autosomal recessive multiple pterygium syndrome (ORPHA:2990, occasional)
- TGFBR1 (transforming growth factor beta receptor 1): Loeys-Dietz syndrome (ORPHA:60030, very frequent)
- TGFB3 (transforming growth factor beta 3): Loeys-Dietz syndrome (ORPHA:60030, very frequent)
- MED12 (mediator complex subunit 12): Hardikar syndrome (ORPHA:1415, occasional)
- IFNG (interferon gamma): Tuberous sclerosis complex (ORPHA:805, very rare)
- IFIH1 (interferon induced with helicase C domain 1): Aicardi-Goutières syndrome (ORPHA:51, very rare)
- NEDD4L (NEDD4 like E3 ubiquitin protein ligase): Periventricular nodular heterotopia (ORPHA:98892, occasional)
- RNASEH2B (ribonuclease H2 subunit B): Aicardi-Goutières syndrome (ORPHA:51, very rare)
- MYH3 (myosin heavy chain 3): Autosomal recessive multiple pterygium syndrome (ORPHA:2990, occasional)
- APC2 (APC regulator of Wnt signaling pathway 2): Sotos syndrome (ORPHA:821, occasional)
- MYLK (myosin light chain kinase): aortic aneurysm, familial thoracic 7 (OMIM:613780)
- TNNT2 (troponin T2, cardiac type): cardiomyopathy, familial restrictive, 3 (OMIM:612422, 1/1)
- NSD1 (nuclear receptor binding SET domain protein 1): Sotos syndrome (ORPHA:821, occasional)
- RNASEH2C (ribonuclease H2 subunit C): Aicardi-Goutières syndrome (ORPHA:51, very rare)
- FBN1 (fibrillin 1): MASS Syndrome (OMIM:604308, 7/7)
- IPO8 (importin 8): Loeys-Dietz syndrome (ORPHA:60030, very frequent)

Further genes annotated to more specific terms (112):
- ABL1 (ABL proto-oncogene 1, non-receptor tyrosine kinase)
- ADAMTS19 (ADAM metallopeptidase with thrombospondin type 1 motif 19)
- AEBP1 (AE binding protein 1)
- AFF4 (ALF transcription elongation factor 4)
- ALDH1A2 (aldehyde dehydrogenase 1 family member A2)
- ALG5 (ALG5 dolichyl-phosphate beta-glucosyltransferase)
- ALG9 (ALG9 alpha-1,2-mannosyltransferase)
- ANGPTL6 (angiopoietin like 6)
- ATP2B1 (ATPase plasma membrane Ca2+ transporting 1)
- ATP6V1A (ATPase H+ transporting V1 subunit A)
- ATP6V1E1 (ATPase H+ transporting V1 subunit E1)
- ATXN7L3 (ataxin 7 like 3)
- B3GALT6 (beta-1,3-galactosyltransferase 6)
- B3GAT3 (beta-1,3-glucuronyltransferase 3)
- BAZ1B (bromodomain adjacent to zinc finger domain 1B)
- BGN (biglycan)
- BICC1 (BicC family RNA binding protein 1)
- BRF1 (BRF1 general transcription factor IIIB subunit)
- BUD23 (BUD23 rRNA methyltransferase and ribosome maturation factor)
- CARS1 (cysteinyl-tRNA synthetase 1)
- CASZ1 (castor zinc finger 1)
- CHD7 (chromodomain helicase DNA binding protein 7)
- CHST3 (carbohydrate sulfotransferase 3)
- CLIP2 (CAP-Gly domain containing linker protein 2)
- COL1A2 (collagen type I alpha 2 chain)
- COL5A1 (collagen type V alpha 1 chain)
- COL5A2 (collagen type V alpha 2 chain)
- DHRS3 (dehydrogenase/reductase 3)
- DNAJB11 (DnaJ heat shock protein family (Hsp40) member B11)
- DNAJC30 (DnaJ heat shock protein family (Hsp40) member C30)
- DNMT3A (DNA methyltransferase 3 alpha)
- EFEMP2 (EGF-like fibulin extracellular matrix protein 2)
- EIF4H (eukaryotic translation initiation factor 4H)
- EMILIN1 (elastin microfibril interfacer 1)
- ENG (endoglin)
- ERCC6 (ERCC excision repair 6, chromatin remodeling factor)
- ERCC8 (ERCC excision repair 8, CSA ubiquitin ligase complex subunit)
- FKBP6 (FKBP prolyl isomerase family member 6 (inactive))
- FMR1 (fragile X messenger ribonucleoprotein 1)
- GABRD (gamma-aminobutyric acid type A receptor subunit delta)
- GANAB (glucosidase II alpha subunit)
- GATA5 (GATA binding protein 5)
- GJA5 (gap junction protein alpha 5)
- GJA8 (gap junction protein alpha 8)
- GTF2I (general transcription factor IIi)
- GTF2IRD1 (GTF2I repeat domain containing 1)
- GTF2IRD2 (GTF2I repeat domain containing 2)
- HEY2 (hes related family bHLH transcription factor with YRPW motif 2)
- HLA-B (major histocompatibility complex, class I, B)
- HLA-DRB1 (major histocompatibility complex, class II, DR beta 1)
- HSPG2 (heparan sulfate proteoglycan 2)
- IFT140 (intraflagellar transport 140)
- IL12B (interleukin 12B)
- KANSL1 (KAT8 regulatory NSL complex subunit 1)
- KCNAB2 (potassium voltage-gated channel subfamily A regulatory beta subunit 2)
- KCNH1 (potassium voltage-gated channel subfamily H member 1)
- KLHL20 (kelch like family member 20)
- LIMK1 (LIM domain kinase 1)
- LMNA (lamin A/C)
- LOX (lysyl oxidase)
- LUZP1 (leucine zipper protein 1)
- LYN (LYN proto-oncogene, Src family tyrosine kinase)
- MAT2A (methionine adenosyltransferase 2A)
- METTL27 (methyltransferase like 27)
- MFAP5 (microfibril associated protein 5)
- MID1 (midline 1)
- MLX (MAX dimerization protein MLX)
- MMP23B (matrix metallopeptidase 23B)
- MYH11 (myosin heavy chain 11)
- MYPN (myopalladin)
- NCF1 (neutrophil cytosolic factor 1)
- NEK8 (NIMA related kinase 8)
- NKAP (NFKB activating protein)
- NKX2-5 (NK2 homeobox 5)
- NODAL (nodal growth differentiation factor)
- NOTCH1 (notch receptor 1)
- NPR3 (natriuretic peptide receptor 3)
- NSMCE2 (NSE2 SUMO ligase component of SMC5/6 complex)
- P4HA2 (prolyl 4-hydroxylase subunit alpha 2)
- PAN2 (poly(A) specific ribonuclease subunit PAN2)
- PDPN (podoplanin)
- PGM3 (phosphoglucomutase 3)
- PIGN (phosphatidylinositol glycan anchor biosynthesis class N)
- PKD1 (polycystin 1, transient receptor potential channel interacting)
- PKD2 (polycystin 2, transient receptor potential cation channel)
- PPP1CB (protein phosphatase 1 catalytic subunit beta)
- PRDM16 (PR/SET domain 16)
- PRKCZ (protein kinase C zeta)
- PRKG1 (protein kinase cGMP-dependent 1)
- PTBP1 (polypyrimidine tract binding protein 1)
- PTPN22 (protein tyrosine phosphatase non-receptor type 22)
- RAP1B (RAP1B, member of RAS oncogene family)
- RERE (arginine-glutamic acid dipeptide repeats)
- RFC2 (replication factor C subunit 2)
- ROBO4 (roundabout guidance receptor 4)
- SEMA3E (semaphorin 3E)
- SMAD4 (SMAD family member 4)
- SPECC1L (sperm antigen with calponin homology and coiled-coil domains 1 like)
- SPEN (spen family transcriptional repressor)
- STX1A (syntaxin 1A)
- TBL2 (transducin beta like 2)
- TGFBR3 (transforming growth factor beta receptor 3)
- THBS2 (thrombospondin 2)
- THSD1 (thrombospondin type 1 domain containing 1)
- THSD4 (thrombospondin type 1 domain containing 4)
- TMEM270 (transmembrane protein 270)
- TPM2 (tropomyosin 2)
- TPM3 (tropomyosin 3)
- UBE4B (ubiquitination factor E4B)
- VPS37D (VPS37D subunit of ESCRT-I)
- ZFX (zinc finger protein X-linked)
- ZMPSTE24 (zinc metallopeptidase STE24)
